Organism: Homo sapiens
Source: Harmonizome dataset GeneRIF Biological Term Annotations
Set type: biological term
Association: gene-biological term associations from literature-supported statements describing functions of genes
Measurement: association by literature curation

Genes (13):
BDNF CYLD CDKN1A SH2D1A STAT3 NTRK3 NGFR NTRK2 APP TNFRSF1B NTRK1 DNAJA3 TNK2

Gene set: trk
